# Regulatory T (Treg) cell, Liver

Organism: Homo sapiens
Source: CellMarker 2.0
Tissue: Liver
Condition: normal

Marker genes (3):
- CTLA4 (cytotoxic T-lymphocyte associated protein 4): experiment (PMID 20730048)
- FOXP3 (forkhead box P3): experiment (PMID 20730048)
- IL2RA (interleukin 2 receptor subunit alpha): reported as CD25; experiment (PMID 16904870, 20730048)

Cell Ontology: CL:0000815
Papers: IL-2 receptor alpha deficiency and features of primary biliary cirrhosis. Journal of autoimmunity 2006 (PMID 16904870) | HCV+ hepatocytes induce human regulatory CD4+ T cells through the production of TGF-beta. PloS one 2010 (PMID 20730048)
